TAL2 (Homo sapiens): relations recorded in MSigDB transcription factor motif sets

TAL2 has its expression controlled by CEBPD; HAND1; PDX1; PITX2; POU2F1; REPIN1; YY1.